Rbl1 (RB transcriptional corepressor like 1)
Mus musculus, RegNetwork

Targets (32):
- Cdk2 (cyclin dependent kinase 2)
- E2f4 (E2F transcription factor 4)
- Rbl2 (RB transcriptional corepressor like 2)
- Ccnd3 (cyclin D3)
- Lin54 (lin-54 DREAM MuvB core complex component)
- Cdkn1a (cyclin dependent kinase inhibitor 1A)
- Rbbp4 (retinoblastoma binding protein 4, chromatin remodeling factor)
- Pcna (proliferating cell nuclear antigen)
- Ccnd1 (cyclin D1)
- LOC640611
- Mybl2 (Myb proto-oncogene like 2)
- Rbl1 (RB transcriptional corepressor like 1)
- Cdk1 (cyclin dependent kinase 1)
- Cdk4 (cyclin dependent kinase 4)
- Kmt5b (lysine methyltransferase 5B)
- Top2a (topoisomerase (DNA) II alpha)
- Smad3 (SMAD family member 3)
- Tlx3 (T cell leukemia, homeobox 3)
- Tfdp1 (transcription factor Dp 1)
- Lin9 (lin-9 DREAM MuvB core complex component)
- Cebpa (CCAAT/enhancer binding protein alpha)
- Ccnd2 (cyclin D2)
- Tfdp2 (transcription factor Dp 2)
- E2f1 (E2F transcription factor 1)
- Smad4 (SMAD family member 4)
- Kmt5c (lysine methyltransferase 5C)
- Smad2 (SMAD family member 2)
- Cdk6 (cyclin dependent kinase 6)
- Myc (Myc proto-oncogene, bHLH transcription factor)
- E2f5 (E2F transcription factor 5)
- Neurod1 (neurogenic differentiation 1)
- Lin37 (lin-37 DREAM MuvB core complex component)
